Disease: autosomal dominant intellectual developmental disorder 23
Species: Drosophila melanogaster
Database: Alliance of Genome Resources disease annotations
Description: An autosomal dominant intellectual developmental disorder that has material basis in an autosomal dominant mutation of the SETD5 gene on chromosome 3p25.3.
Identifier: DOID:0070053
Synonyms: autosomal dominant mental retardation 23; autosomal dominant non-syndromic intellectual disability 23; CORNELIA DE LANGE-LIKE SYNDROME; INTELLECTUAL DISABILITY-FACIAL DYSMORPHISM SYNDROME DUE TO SETD5 HAPLOINSUFFICIENCY; MRD23
Parent terms: is a autosomal dominant intellectual developmental disorder
Evidence codes: IEA electronic annotation

Associated genes (1):
- upSET (upSET): implicated via orthology, IEA based on SETD5 (Hsa)
